Transcription factor: ST18 (ST18 C2H2C-type zinc finger transcription factor)
Species: Homo sapiens
Database: ChEA3 tissue library, circulatory
Content: genes co-expressed with the factor in samples of this tissue

Co-expressed genes (300):
SFRP2, IGSF6, MS4A4A, CA2, IL2RA, PLA2G7, SNX10, CTSS, KMO, TDO2, SLAMF7, LCP2, PRDM1, FCER1G, C1orf162, AQP9, C1QA, MAP3K8, CD53, NCF2, CD83, FCGR2B, SPP1, LRRC69, CD300LF,
MTCO2P2, CCDC152, LILRB4, LY86, MNDA, FOS, FTLP5, NCF4, NFKBIA, CCR5, ABHD3, CD80, RP11-368J21.3, CCL3L3, HCAR3, FTLP2, LYZ, NR4A2, TYROBP, APOC1, TIMM8BP2, BCL2A1, EAF2, FOLR2, RP11-925D8.3,
RP11-686D22.10, THEMIS, HLA-DMA, NACA3P, SDS, IFI30, OSM, RP11-251G23.2, GGTA1P, KLF10, HLA-DMB, HMGB1P21, CCL18, CCL3, IL2RG, SNRPGP14, CTD-2062F14.2, ZNF267, CD300LB, ID2, CALHM6, FTLP8, TRAV6, GADD45B, HIGD1B,
MTND5P24, CPVL, HSPE1P3, CXCL2, TRGC2, G0S2, WTAP, HSPE1P4, HLA-DRB7, GNLY, RP11-294J22.5, UNCX, TXNP3, KRTAP3-2, AC109638.1, CXCL3, RSRC2, CCL20, DPYS, RNASE6, CCL3L1, HES1, RCSD1, CAMTA1, RP11-361A23.2,
ARC, SLC4A10, ZNHIT1P1, HLA-DRB3, CH17-8C20.5, IGHVII-30-43, BIRC3, MTCYBP4, RP11-692N5.2, FCGR2A, NRBF2P3, HSPA6, RP11-758G22.1, HSPE1P1, MOGAT1, HLA-DRB1, PLEK, HES5, HCAR2, TMEM176B, AK6, AIF1, DLX5, CD74, CLLU1-AS1,
TRGC1, TMIGD3, MTND1P23, AC004813.1, CCL4, MMP9, JAML, DNAJB1, HEY1, RPS23P8, ADAMDEC1, CAGE1, HLA-DOA, TLR5, SAT1, XCL2, TRBV20-1, ABCB5, APOE, CYP1B1, HLA-DPB1, ICAM4, NPL, ITGAX, GEM,
RP11-471J7.1, HSPA1A, ELOC, IRF8, EVI2B, RP11-12A2.1, TM4SF19-DYNLT2B, TNFSF14, FTLP15, MMP12, ITGAM, GMFG, ZMYM5, GNRHR2, IL18, ZBTB43, PCDHGA10, CCRL2, CLIC2, TRDC, MAP1LC3B2, TRBC1, APBB1IP, RNF13, CHCHD2P4,
EPC1, TNFAIP8, LY96, FTLP3, ZNF567, SAMD3, IL6R, CD8A, RP3-369A17.6, SLAMF8, TMEM26, KLRB1, TIPARP, PLBD1, TREM2, PKD2L2, SLC25A53, PTGDR, TBXAS1, MRPS36P1, IGFLR1, ATF3, CD84, FTL, RPS7P3,
RPS15AP6, ANKRD49, GCNA, GLRX, SULT1C2, RPS27P27, PYHIN1, LCK, PSMC1P5, TRAC, ZNG1B, SLAMF1, ZNF177, CD72, C1QB, LAX1, BAALC, PIK3R5, ZFAND2A, LAMTOR3, HLA-DRB5, GPR82, OTOA, ZNF706, ATP5PF,
UTS2, FAM177A1P1, NME8, HMGB1P3, RP11-30B1.1, ELOCP21, CTC-554D6.1, CTD-3148I10.9, RP4-591B8.2, CLEC2B, CCR2, RP11-807C20.2, RP11-347J14.4, ITGAL, RGS17P1, PLAUR, CHURC1-FNTB, TRAT1, SPHAR, NDUFC2-KCTD14, CDH16, CCDC82, CCNL1, PILRA, CD3D,
CREG1, PRF1, CASP1, SLAMF6, RP11-134E15.2, SCIMP, MFSD2A, CCNHP1, DNAJC19P9, AC024060.1, ZCCHC10, HLA-DPA1, MMP7, RP11-817O13.1, ATP6V0D2, RP11-419L20.2, HAVCR2, RASGRP1, IL2RB, SEC63P1, TXN, VMO1, GCHFR, FTLP14, FPR3,
MRNIP, SLC28A2, IBSP, VRTN, CD86, IL10RA, ARID4B, RP4-758J24.4, VCPKMT, RP11-34P1.2, FAM170B, FTLP1, RP11-496I2.4, CTD-2370N5.3, OR7E94P, C19orf84, SSTR2, SLC31A2, RP11-65B23.3, AKR7L, SLC22A1, SOD2, KRTAP10-11, TMEM70, ECRG4
